Organism: Homo sapiens
Source: Human Phenotype Ontology gene annotations

Genes with this phenotype in their diseases (1):
- ALDH7A1 (aldehyde dehydrogenase 7 family member A1): pyridoxine-dependent epilepsy caused by ALDH7A1 mutant (OMIM:266100)

Phenotype: Elevated circulating alpha-aminoadipic semialdehyde concentration
Increased concentration of alpha-aminoadipic semialdehyde in the blood circulation.
Identifier: HP:0034365
Synonyms: Elevated circulating piperideine-6-carboxylic acid concentration
Parent terms: is a Abnormal circulating dicarboxylic acid concentration
